# DNA-3'-diphospho-5'-guanosine diphosphatase activity

Organism: Aspergillus nidulans FGSC A4
Source: Gene Ontology annotations
Aspect: molecular function
Evidence codes: IEA electronic annotation

Catalysis of the reaction: a 3'-end 2'-deoxyribonucleotide-3'-diphospho-5'-guanosine-DNA + H2O = a 3'-end 2'-deoxyribonucleotide 3'-phosphate-DNA + GMP + 2 H+.

Genes annotated directly (1):
- ANIA_02139 (DNA 5'-adenosine monophosphate hydrolase): enables, IEA

Identifier: GO:0120108
Synonyms: DNA-3'pp5'G guanylate hydrolase
Parent terms: is a pyrophosphatase activity
